# ATP6V0E2

Organism: Homo sapiens
Source: miEAA, NPInter mature

microRNAs (33):
hsa-miR-1184, hsa-miR-122-3p, hsa-miR-1244, hsa-miR-1248, hsa-miR-125b-2-3p, hsa-miR-1911-3p, hsa-miR-1976, hsa-miR-199a-3p, hsa-miR-199b-3p, hsa-miR-19a-3p, hsa-miR-222-3p, hsa-miR-224-3p, hsa-miR-24-2-5p, hsa-miR-3129-5p, hsa-miR-3163, hsa-miR-3184-5p, hsa-miR-3188, hsa-miR-328-3p, hsa-miR-330-3p, hsa-miR-331-3p, hsa-miR-362-3p, hsa-miR-370-3p, hsa-miR-423-3p, hsa-miR-4274, hsa-miR-4278,
hsa-miR-4279, hsa-miR-4291, hsa-miR-4316, hsa-miR-455-3p, hsa-miR-485-3p, hsa-miR-500b-5p, hsa-miR-502-3p, hsa-miR-624-3p
